hsa-miR-641
Homo sapiens, Harmonizome dataset TargetScan Predicted Nonconserved microRNA Targets

microRNA 641. microRNAs (miRNAs) are short (20-24 nt) non-coding RNAs that are involved in post-transcriptional regulation of gene expression in multicellular organisms by affecting both the stability and translation of mRNAs. miRNAs are transcribed by RNA polymerase II as part of capped and polyadenylated primary transcripts (pri-miRNAs) that can be either protein-coding or non-coding. The primary transcript is cleaved by the Drosha ribonuclease III enzyme to produce an approximately 70-nt stem-loop precursor miRNA (pre-miRNA), which is further cleaved by the cytoplasmic Dicer ribonuclease to generate the mature miRNA and antisense miRNA star (miRNA*) products. The mature miRNA is incorporated into a RNA-induced silencing complex (RISC), which recognizes target mRNAs through imperfect base pairing with the miRNA and most commonly results in translational inhibition or destabilization of the target mRNA. The RefSeq represents the predicted microRNA stem-loop. [provided by RefSeq, Sep 2009] (NCBI Entrez Gene Database, 693226)

Link: http://www.targetscan.org/cgi-bin/targetscan/vert_70/targetscan.cgi?mirg=hsa-miR-641
Set type: microRNA
Association: target gene-microRNA associations predicted using nonconserved miRNA seed sequences
Measurement: association by computational motif search

Genes (556):
IL18R1, SERPINB1, IPO7, DNAJC12, TCTN2, EAF2, PTGR1, DENND1B, LRRC2, FAM47B, STON1, WBP4, GCKR, CPED1, UTP25, ZNF677, SEC14L1, CCR6, TTC14, SNX9, LYSMD2, SYDE2, DCAF4L2, TRIM10, CD8B,
PAK2, MAL, LZTFL1, PRSS12, ST8SIA3, ARHGAP32, PPIA, BRWD1, METTL21A, GAPT, RGL1, PMAIP1, KCNK1, C1orf174, PLA2R1, FXN, HIGD1A, PTPRC, STIL, MYOZ2, LEKR1, UBE2D1, DMAC1, ERO1A, GORASP2,
RRS1, BTLA, SDR42E1, UTP18, ZC3HAV1, CEP97, PUS7L, RNF17, KLHL24, TMPRSS11B, MBNL3, USP33, TMEM68, CARF, DOK6, RAD9B, COL24A1, MFAP5, THAP5, DZIP3, HPCAL4, MAX, PLXNB3, CRPPA, PROSER2,
PLK2, AHCTF1, DTX3L, DEPDC1B, SNRPD1, CACNB1, DNAJC21, LDLR, SERPINI2, TRAK1, SRSF12, ATP6V1C2, GSTA4, ATG12, GPALPP1, KIF20B, BLOC1S2, PALLD, POLR1G, H6PD, UBR5, EFCAB13, NLRP7, ALDH3A2, ZNF714,
COL12A1, RBMX2, RECK, SCGB2A2, GIMAP6, TMTC4, MAL2, LYZL1, BTNL9, HILPDA, MAP4K5, HERPUD2, TRIM49C, MYO5C, LAMA3, EXOC5, CYP24A1, CDCA5, MRPL22, TRIM51, SRP72, ZNF267, TRABD, ANG, USP45,
ZUP1, BAZ1A, TRIM49D1, ATP5MC3, KRT80, DEFB132, KIAA1217, ZNF26, IL9, SORCS3, MS4A6A, LXN, AFAP1L2, ETAA1, SPINK8, SETDB2, RASSF5, TRIM49, UPRT, GPC5, ADAT2, OTUD4, C10orf88, GNG12, RAD21,
TAFA1, AGBL1, TRIM49D2, SLC35G2, LRRC34, CD8A, AGO2, KRABD5, NIPSNAP3A, LORICRIN, HTR2A, ZRANB2, NPL, SMAD2, XCL2, DNAL4, FAM221A, PODXL, CCNG2, CLDND1, MAGEE1, F3, NR2C1, CMTM8, TRUB1,
ALCAM, KLHL42, ZHX1, PCLO, GRIN2A, SLC25A40, ZBTB26, XPO4, KRTAP4-5, HACD4, FBXL4, NNT, BIRC6, GABRA4, CTNNAL1, PCDHB9, XCL1, ZC2HC1A, IL17RA, CLDN10, TAC1, ALG6, SCML2, GRK5, LCA5,
AMIGO2, GBE1, RND3, TMED5, PRR23A, TRPC1, TSPAN13, CARNMT1, TINAG, PABIR3, IPMK, MASP1, ITGA9, SYCP2, LPAR6, SLC22A16, SRSF5, AKR1C2, CD276, DTWD1, FGL2, PCNP, AOC3, RAB27A, LAP3,
LIN28B, GRIN3A, RNF180, RBAK, CDH8, ZNF425, ARLN, POGK, STAP1, SLITRK5, UTRN, TMEM232, ELOVL6, DCAF4L1, SLC17A5, DDX4, SLC10A7, OIP5, SLC35G1, LMO7, PROSER1, EEF2K, TMEM161B, ADH1B, SLC25A24,
SELENOP, OXGR1, PCDHA1, OLR1, SLC7A11, PAX3, NUP62CL, CALD1, FGD4, PKP2, GYPA, VAMP7, ACADL, DCBLD2, RNASE11, KLHL32, ASB15, TBC1D15, GCOM1, MIMS1, EDRF1, SRPK2, ZNF721, BDP1, RPL22,
PUS10, PTPDC1, VPS41, PIGK, NUBPL, AP3B2, PDIK1L, INA, ATP11C, TGFBR1, ALDH1A3, SYTL4, ZNG1B, SOX30, TMEM64, TLNRD1, FAN1, HNRNPA1, METTL14, MARCKS, USP37, ZNF599, MS4A12, CLCA2, DBT,
MRPL43, PTGS2, GLRX2, TEX30, LYZL2, AMDHD1, DDX20, VAPB, IFT81, SRSF8, RAB3GAP2, CD44, MRPL30, TOE1, ADIPOQ, TGM7, LAS1L, DPH6, SYTL5, PKIA, CEMIP2, FAM162B, PHF6, COL21A1, TCHH,
EFCAB5, DSTN, PRKRA, APOF, GLDN, CAV2, PKN2, COL19A1, TRIM48, ECM2, XRCC4, UTP11, PIKFYVE, KRTAP1-5, PLAC8, IGSF23, COIL, UQCRFS1, PPBP, RFX2, MAU2, SPDYE3, ANKRD40, PCDH7, DSCC1,
AGL, CXXC4, SMARCAD1, MIER1, RUNDC1, ATE1, EPPIN, CCPG1, PDE5A, MMUT, NTAQ1, RMI1, HNRNPA0, SLC39A6, TMEM117, AP5M1, SLC4A5, YWHAB, VAT1L, CYP2C8, GTF2H1, TRIM3, TMLHE, MTAP, AADACL3,
ZBBX, PRKDC, EDEM1, MAP7D3, RAP2C, TES, TESMIN, TMEM38B, LZTS2, MRPL35, NEMP1, UTY, CLIP1, HELLS, LIG4, TSPAN15, HEMK2, TRDMT1, CAPZA2, REST, NSF, NBN, ANKRD20A4P, WDR36, ANKRD20A2P,
NHLRC3, FAM135B, ERBIN, ITGA4, KIF5B, CCER1, HBS1L, A1BG, SYCP2L, THAP10, RSPH3, DGKE, ATF3, VOPP1, AGPAT5, IRS1, DYNC2I1, ANKEF1, ANKRD20A1, PPDPFL, SNX18, CDH9, LRRFIP1, ATP8B4, STK17A,
FOXJ3, SOX6, DTYMK, TAF11, RELN, C11orf87, AICDA, ADAM9, C5orf22, MRPL1, SREK1, HAO1, ST8SIA5, NRG4, MED6, PAPPA2, KDSR, MINDY2, EPGN, MSRB3, FBXO21, RIOK3, ZFYVE16, ZNF547, SYNPR,
RFWD3, ZKSCAN8, LYRM1, SERPINB9, SLITRK4, CCT6B, PCGF5, TPM3, ELOVL5, CLCN6, CYP7A1, DAZAP1, GRAMD1C, ANGPT2, WWP2, ZNF501, KLHL2, ODC1, PSME3, ME2, METTL8, ZNF460, ANKRD20A3P, KLHL17, ABI3BP,
MAD2L1, DHX35, RNF4, L3MBTL1, TSPYL4, PALS1, FCRL1, RIPOR1, PCDH9, MEGF10, IKZF1, TOR1AIP1, PRDX3, OOSP2, TNFRSF21, CAP2, EDEM3, CAMTA1, CDK1, AP4E1, LRPAP1, BAG5, AIF1L, ENPEP, RYBP,
RASGEF1A, TFEC, MSRB2, STAU2, TRIM22, TXK, NRIP3, GPAM, MCTP1, DDX6, FCHO2, RETSAT, SLC25A32, PAQR8, ATP9A, CELF1, ZFHX4, NKX3-1, AKIRIN1, SEPTIN8, ETFDH, PRKAR2B, ZC3H11A, LGR6, RPP30,
PSMA3, TTC3, ZW10, PCGF3, HRH4, SEL1L3, BLOC1S4, RNASEL, PDE3B, TMEM202, FGA, EPS15, PRSS16, CEP20, DCAF10, MAGOHB, RBMS3, C8orf44, VEPH1, BKGD, ATG4C, ZNF436, PGR, PPP2R5C, RRAGD,
ZBTB1, WDR33, PIK3R1, CCNC, EMB, TRIP11
